Organism: Rattus norvegicus
Source: Rat Genome Database disease ontology annotations
Evidence codes: ISO sequence orthology; ISS sequence or structural similarity

Genes annotated directly (1):
- Gusb (glucuronidase, beta): ISO from CTD; ISO from OMIM; ISO from ClinVar PMID:11226217; 2 more

Disease: mucopolysaccharidosis type VII
A mucopolysaccharidosis characterized by a deficiency of the lysosomal enzyme beta-glucuronidase resulting in the inability to degrade glucuronic acid-containing glycosaminoglycans.
Identifier: DOID:12803
Synonyms: beta-glucuronidase deficiency; deficiency of beta-glucuronidase; GUSB Deficiency; GUSB-RELATED DISORDER; MPS7; MPS VII
Parent terms: is a mucopolysaccharidosis
